Relations of Homo sapiens CTPS2 in curated interaction databases, through Pathway Commons

CTPS2 interacts with ACTA1 (BioGRID) [PMID 35831314]; ACTN1 (BioGRID) [PMID 35831314]; APLNR (BioGRID) [PMID 33961781]; APOBEC3C (BioGRID) [PMID 33961781]; AQP12B (BioGRID) [PMID 33961781]; ARMC5 (BioGRID) [PMID 35687106]; ASAH1 (BioGRID) [PMID 33961781]; ATOH1 (BioGRID) [PMID 27542412]; BACE2 (BioGRID) [PMID 33961781]; BCAR1 (BioGRID) [PMID 33001583]; CACNG4 (BioGRID) [PMID 33961781]; CD244 (BioGRID) [PMID 33961781]; CDK20 (BioGRID) [PMID 33961781]; CFTR (IntAct) [PMID 29924966, 36012204]; CHST10 (BioGRID) [PMID 33961781]; CLEC4E (BioGRID) [PMID 33961781]; CLTC (BioGRID) [PMID 35831314]; COL9A1 (BioGRID) [PMID 26186194]; CRCP (BioGRID) [PMID 33961781]; CTBP2 (IntAct/BioGRID) [PMID 21988832]; CTPS1 (IntAct/BioGRID) [PMID 28514442, 32296183, 33961781, 35271311]; CUL3 (BioGRID) [PMID 35563538]; CYFIP2 (BioGRID) [PMID 35831314]; DDX5 (BioGRID) [PMID 35831314]; DHPS (BioGRID) [PMID 22863883].
CTPS2 interacts with DKKL1 (BioGRID) [PMID 33961781]; DLST (BioGRID) [PMID 35831314]; EEF1AKMT2 (BioGRID) [PMID 33961781]; EFTUD2 (BioGRID) [PMID 28515276]; EHD1 (BioGRID) [PMID 22863883]; EHD4 (BioGRID) [PMID 22863883]; ELOB (BioGRID) [PMID 35831314]; ENPP6 (BioGRID) [PMID 26186194]; FAF1 (BioGRID) [PMID 28443643]; FAM174A (BioGRID) [PMID 33961781]; FGFR1 (IntAct/BioGRID) [PMID 21988832]; GPR182 (BioGRID) [PMID 33961781]; GPR45 (BioGRID) [PMID 33961781]; GTF2I (BioGRID) [PMID 22863883]; HLA-DMB (BioGRID) [PMID 33961781]; HNRNPF (BioGRID) [PMID 35831314]; HSF1 (BioGRID) [PMID 22863883]; ICAM2 (BioGRID) [PMID 33961781]; IL22RA2 (BioGRID) [PMID 33961781]; KIF23 (BioGRID) [PMID 31586073]; KTN1 (BioGRID) [PMID 22863883]; LARP1 (BioGRID) [PMID 35831314]; LMBR1L (BioGRID) [PMID 31073040]; LRRN4CL (BioGRID) [PMID 33961781]; LRSAM1 (BioGRID) [PMID 22863883].
CTPS2 interacts with MCM3 (BioGRID) [PMID 35831314]; MCM5 (BioGRID) [PMID 35831314]; METTL1 (BioGRID) [PMID 22863883]; MRPS23 (BioGRID) [PMID 33961781]; MRPS24 (BioGRID) [PMID 33961781]; MTMR2 (BioGRID) [PMID 22863883]; MTNR1A (IntAct/BioGRID) [PMID 26514267]; NAAA (BioGRID) [PMID 33961781]; NASP (IntAct/BioGRID) [PMID 26496610]; NPPA (BioGRID) [PMID 33961781]; NPRL3 (BioGRID) [PMID 33961781]; NTRK1 (BioGRID) [PMID 25921289]; NUCB1 (BioGRID) [PMID 22863883]; NUSAP1 (BioGRID) [PMID 35831314]; OTUD5 (IntAct/BioGRID) [PMID 19615732]; PLEKHA4 (BioGRID) [PMID 31091453]; PLIN3 (BioGRID) [PMID 22863883]; PRKDC (BioGRID) [PMID 22863883]; PRSS22 (BioGRID) [PMID 33961781]; PSMD14 (BioGRID) [PMID 35831314]; RAB28 (BioGRID) [PMID 33961781]; RAMP3 (BioGRID) [PMID 33961781]; RECQL4 (BioGRID) [PMID 29229926]; RHOH (BioGRID) [PMID 33961781]; RNASEH2C (BioGRID) [PMID 33961781].
CTPS2 interacts with RNF2 (BioGRID) [PMID 24457600]; ROBO3 (BioGRID) [PMID 33961781]; RPL23A (IntAct/BioGRID) [PMID 21988832]; RPL37A (IntAct/BioGRID) [PMID 21988832]; RRAGA (BioGRID) [PMID 35831314]; SERBP1 (BioGRID) [PMID 33961781]; SFN (BioGRID) [PMID 35831314]; SGCA (BioGRID) [PMID 33961781]; SHISA3 (BioGRID) [PMID 33961781]; SLAMF1 (BioGRID) [PMID 26186194]; SLC2A1 (BioGRID) [PMID 33961781]; SNX3 (IntAct/BioGRID) [PMID 26496610]; SPATA46 (BioGRID) [PMID 33961781]; SPG21 (IntAct/BioGRID) [PMID 16189514, 25416956]; SPRTN (BioGRID) [PMID 33567341]; SPTAN1 (BioGRID) [PMID 35831314]; SRSF3 (BioGRID) [PMID 35831314]; SUGP1 (IntAct/BioGRID) [PMID 28514442, 33961781]; SUV39H1 (BioGRID) [PMID 33961781]; SYNCRIP (HPRD) [PMID 16189514]; TBX20 (BioGRID) [PMID 33961781]; TIGD3 (IntAct/BioGRID) [PMID 28514442, 33961781]; TIPARP (BioGRID) [PMID 35439318]; TMEM9B (BioGRID) [PMID 33961781]; TNFAIP6 (BioGRID) [PMID 33961781].
CTPS2 interacts with TRIM28 (BioGRID) [PMID 29955894]; TRIM67 (BioGRID) [PMID 36215168]; TSGA10IP (BioGRID) [PMID 33961781]; TSN (BioGRID) [PMID 35831314]; TYROBP (BioGRID) [PMID 33961781]; UPP1 (BioGRID) [PMID 33961781]; USP48 (BioGRID) [PMID 35831314]; VIPR1 (BioGRID) [PMID 33961781]; VSIG4 (BioGRID) [PMID 33961781]; WARS1 (BioGRID) [PMID 22863883]; XPO1 (BioGRID) [PMID 26673895]; YWHAB (BioGRID) [PMID 35831314].